spermatogenic failure 36
Rattus norvegicus, Rat Genome Database disease ontology annotations

A spermatogenic failure characterized by spermatozoa showing anomalies of the head, acrosome, and nucleus of the sperm resulting in reduced fertility that has material basis in heterozygous mutation in the PPP2R3C gene on chromosome 14q13.2.

Identifier: DOID:0111921
Synonyms: SPGF36
Parent terms: is a autosomal dominant disease; is a spermatogenic failure
Evidence codes: ISO sequence orthology

Genes annotated directly (1):
- Ppp2r3c (protein phosphatase 2, regulatory subunit B'', gamma): ISO from OMIM
